Organism: Schizosaccharomyces pombe
Source: PomBase single-locus phenotype annotations (part 1 of 2)

Genes whose perturbation gives this phenotype (308):
- abo1: abo1delta (deletion, cell growth assay) PMID:26791325
- ada1: ada1delta (deletion, cell growth assay) PMID:26791325
- alm1: alm1delta (deletion, cell growth assay) PMID:38917328
- alp13 (Clr6 histone deacetylase complex, chromodomain subunit Alp13/Eaf3): alp13delta (deletion, cell growth assay) PMID:17450151
- alp14: alp14delta (deletion, cell growth assay) PMID:19264558
- apl5: apl5delta (deletion, cell growth assay) PMID:19264558; apl5delta (deletion, cell growth assay) PMID:26791325
- apl6: apl6delta (deletion, cell growth assay) PMID:26791325
- arb2: arb2delta (deletion, cell growth assay) PMID:19264558
- are2: are2delta (deletion, competitive growth assay) PMID:20537132
- ark1: ark1-T7 (unknown, Not assayed or wild type, cell growth assay) PMID:21712547; ark1-T11 (unknown, Not assayed or wild type, cell growth assay) PMID:21712547
- arp42: arp42delta (deletion, cell growth assay) PMID:19264558
- arp5: arp5delta (deletion, cell growth assay) PMID:26791325
- arp6: arp6delta (deletion, competitive growth assay) PMID:20537132
- ase1: ase1delta (deletion, cell growth assay) PMID:26791325
- asf1: asf1-1 (amino_acid_mutation, Not assayed or wild type, Other) PMID:21211723
- ask1: ask1delta (deletion, cell growth assay) PMID:19264558; ask1delta (deletion, competitive growth assay) PMID:20537132
- atg22: atg22delta (deletion, competitive growth assay) PMID:20537132
- aut12: mon1delta (deletion, competitive growth assay) PMID:20537132
- azr1: azr1delta (deletion, competitive growth assay) PMID:20537132
- bdc1: bdc1delta (deletion, cell growth assay) PMID:19264558
- bdf1: bdf1delta (deletion, cell growth assay) PMID:22095079
- bdf2: bdf2delta (deletion, cell growth assay) PMID:22095079
- big1: big1delta (deletion, cell growth assay) PMID:19264558
- brc1 (BRCT domain protein Brc1): brc1-H278G,Y279F,P280G (amino_acid_mutation, Not assayed or wild type, cell growth assay) PMID:23656778; brc1-K681M (amino_acid_mutation, Not assayed or wild type, cell growth assay) PMID:20094029; brc1-K681M (amino_acid_mutation, Not assayed or wild type, cell growth assay) PMID:28922417; 13 more
- bst1: bst1delta (deletion, cell growth assay) PMID:19264558
- caf1 (CCR4-NOT core DEDD family RNase subunit Caf1): caf1delta (deletion, cell growth assay) PMID:19264558; caf1delta (deletion, competitive growth assay) PMID:20537132
- cbf11: cbf11(DBM) (amino_acid_mutation, Not assayed or wild type, cell growth assay) PMID:38482739; cbf11delta (deletion, cell growth assay) PMID:39652606; cbf11delta (deletion, cell growth assay) PMID:38482739
- cbf12: cbf12delta (deletion, cell growth assay) PMID:38482739
- cbp1: cbp1delta (deletion, cell growth assay) PMID:19264558; cbp1delta (deletion, cell growth assay) PMID:25795664
- cch1: cch1delta (deletion, competitive growth assay) PMID:20537132
- ccr4: ccr4delta (deletion, cell growth assay) PMID:26791325
- cdc18: cdc18-K46 (unknown, Not assayed or wild type, cell growth assay) PMID:21971174
- cdc2: cdc2-1w (amino_acid_mutation, Not assayed or wild type, cell growth assay) PMID:26131711
- cdc24: cdc24-ts (amino_acid_mutation, Not assayed or wild type, cell growth assay) PMID:27729451
- cdc27: cdc27-D3 (partial_amino_acid_deletion, Not assayed or wild type, cell growth assay) PMID:15576681; cdc27-D1 (partial_amino_acid_deletion, Not assayed or wild type, cell growth assay) PMID:15576681
- cdc48: cdc48-1 (unknown, Not assayed or wild type, cell growth assay) PMID:22730331
- cds1: cds1delta (deletion, cell growth assay) PMID:39789818; cds1delta (deletion, competitive growth assay) PMID:30148840
- cdt2: cdt2delta (deletion, cell growth assay) PMID:19264558; cdt2delta (deletion, cell growth assay) PMID:26791325; cdt2delta (deletion, cell growth assay) PMID:16252005; 3 more
- cgs1: cgs1delta (deletion, cell growth assay) PMID:23173672
- cgs2: cgs2delta (deletion, competitive growth assay) PMID:20537132
- chk1: chk1delta (deletion, cell growth assay) PMID:25203555; chk1delta (deletion, cell growth assay) PMID:39789818; chk1delta (deletion, cell growth assay) PMID:37200372; 6 more
- chl1: chl1delta (deletion, competitive growth assay) PMID:20537132
- cid11: cid11delta (deletion, competitive growth assay) PMID:20537132
- clr3: clr3delta (deletion, cell growth assay) PMID:31262821
- clr5: clr5delta (deletion, cell growth assay) PMID:19264558; clr5delta (deletion, cell growth assay) PMID:26791325
- clr6: clr6-1 (amino_acid_mutation, Not assayed or wild type, cell growth assay) PMID:17450151; clr6-1 (amino_acid_mutation, Not assayed or wild type, cell growth assay) PMID:31262821
- cmr2: cmr2delta (deletion, cell growth assay) PMID:19264558; cmr2delta (deletion, competitive growth assay) PMID:20537132
- cnd1: cnd1-M951R (amino_acid_mutation, Not assayed or wild type, cell growth assay) PMID:25764183; cnd1-L1037P (amino_acid_mutation, Not assayed or wild type, cell growth assay) PMID:25764183; cnd1-G984R (amino_acid_mutation, Not assayed or wild type, cell growth assay) PMID:25764183; 1 more
- cnd3: cnd3-S546R (amino_acid_mutation, Not assayed or wild type, cell growth assay) PMID:25764183; cnd3-W717R (amino_acid_mutation, Not assayed or wild type, cell growth assay) PMID:25764183; cnd3-L126P (amino_acid_mutation, Not assayed or wild type, cell growth assay) PMID:25764183; 3 more
- cph1: cph1delta (deletion, cell growth assay) PMID:17450151
- cph2 (Clr6 histone deacetylase-associated PHD protein-2 Cph2): cph2delta (deletion, cell growth assay) PMID:26791325
- crb2: crb2-S666R (amino_acid_mutation, Not assayed or wild type, Western blot assay) PMID:18676809; crb2-C663R (amino_acid_mutation, Not assayed or wild type, Western blot assay) PMID:18676809; crb2-(1-520)LZ (fusion_or_chimera, Not assayed or wild type, cell growth assay) PMID:20679485; 11 more
- crp79: crp79delta (deletion, competitive growth assay) PMID:20537132
- csn1: csn1delta (deletion, cell growth assay) PMID:19264558; csn1delta (deletion, cell growth assay) PMID:26791325; csn1delta (deletion, cell growth assay) PMID:16252005; 1 more
- csn2: csn2delta (deletion, cell growth assay) PMID:26791325
- csn5: csn5delta (deletion, cell growth assay) PMID:25795664
- ctf1: ctf1delta (deletion, competitive growth assay) PMID:20537132
- ctf18: ctf18delta (deletion, cell growth assay) PMID:19264558; ctf18delta (deletion, cell growth assay) PMID:18045993; ctf18delta (deletion, cell growth assay) PMID:21712547; 1 more
- ctp1: ctp1-30 (other, Not assayed or wild type, cell growth assay) PMID:26130711; ctp1-F292A (amino_acid_mutation, Not assayed or wild type, cell growth assay) PMID:33836577; ctp1-5A (amino_acid_mutation, Not assayed or wild type, cell growth assay) PMID:19804755; 37 more
- cul4: cul4delta (deletion, cell growth assay) PMID:16252005
- cut14: cut14-L617P (amino_acid_mutation, Not assayed or wild type, cell growth assay) PMID:30914423; cut14-Y1 (amino_acid_mutation, Not assayed or wild type, cell growth assay) PMID:22645654
- cut6: cut6-promoter-mutant (nucleotide_mutation, Knockdown, cell growth assay) PMID:38482739
- cut8: cut8delta (deletion, cell growth assay) PMID:19264558; cut8delta (deletion, competitive growth assay) PMID:20537132
- cwf21 (protein Cwf21): cwf21delta (deletion, competitive growth assay) PMID:20537132
- cyp9: cyp9delta (deletion, cell growth assay) PMID:19264558
- dad2 (DASH complex subunit Dad2): dad2delta (deletion, cell growth assay) PMID:19264558; dad2delta (deletion, cell growth assay) PMID:26791325
- dad5: dad5delta (deletion, cell growth assay) PMID:19264558; dad5delta (deletion, competitive growth assay) PMID:20537132
- dbl1 (protein Dbl1): dbl1delta (deletion, cell growth assay) PMID:23628481
- dbl2: dbl2delta321-430 (partial_amino_acid_deletion, Not assayed or wild type, cell growth assay) PMID:23628481; dbl2delta (deletion, cell growth assay) PMID:19264558; dbl2delta (deletion, competitive growth assay) PMID:20537132; 3 more
- dcc1: dcc1delta (deletion, cell growth assay) PMID:19264558
- dcd1 (deoxycytidylate deaminase): dcd1delta (deletion, cell growth assay) PMID:22927644
- dcn1: dcn1delta (deletion, cell growth assay) PMID:19264558
- ddb1 (protein Ddb1): ddb1delta (deletion, cell growth assay) PMID:19264558; ddb1delta (deletion, competitive growth assay) PMID:20537132; ddb1delta (deletion, cell growth assay) PMID:16252005; 1 more
- dna2 (DNA replication endonuclease-helicase Dna2): dna2-L1097S (amino_acid_mutation, Not assayed or wild type, cell growth assay) PMID:27729451; dna2-C2 (amino_acid_mutation, Not assayed or wild type, cell growth assay) PMID:32692737
- dph1: dph1delta (deletion, competitive growth assay) PMID:20537132
- dsk1: dsk1+ (wild_type, Overexpression, cell growth assay) PMID:39789818; dsk1-spacerdelta-5FLAG (partial_amino_acid_deletion, Not assayed or wild type, cell growth assay) PMID:39789818; dsk1delta (deletion, cell growth assay) PMID:39789818; 1 more
- duc1: duc1delta (deletion, competitive growth assay) PMID:20537132
- duo1: duo1delta (deletion, cell growth assay) PMID:26791325
- eme1: eme1delta (deletion, cell growth assay) PMID:19264558; eme1delta (deletion, cell growth assay) PMID:40594858
- eng1 (cell septum surface endo-1,3-beta-glucanase Eng1): eng1delta (deletion, cell growth assay) PMID:40402811
- erd2: erd2delta (deletion, cell growth assay) PMID:26791325
- erg5: erg5delta (deletion, competitive growth assay) PMID:20537132
- est1: est1delta (deletion, cell growth assay) PMID:26791325
- exo1: exo1delta (deletion, cell growth assay) PMID:29697047
- fbh1: fbh1-D485N (amino_acid_mutation, Not assayed or wild type, cell growth assay) PMID:22292001; fbh1-L14A,P15A (amino_acid_mutation, Not assayed or wild type, cell growth assay) PMID:22292001; fbh1-P15A,L26A (amino_acid_mutation, Not assayed or wild type, cell growth assay) PMID:22292001; 4 more
- fep1: fep1delta (deletion, cell growth assay) PMID:19264558
- fft3 (protein Fft3): fft3delta (deletion, competitive growth assay) PMID:20537132
- fil1: fil1delta (deletion, competitive growth assay) PMID:20537132; fil1delta (deletion, cell growth assay) PMID:23173672
- fml1: fml1+ (wild_type, Overexpression, cell growth assay) PMID:40594858
- for3: for3delta (deletion, cell growth assay) PMID:19264558
- gad8: gad8-K263C (amino_acid_mutation, Not assayed or wild type, cell growth assay) PMID:33137119; gad8delta (deletion, cell growth assay) PMID:38971312; gad8delta (deletion, cell growth assay) PMID:24928510; 1 more
- gal7: gal7delta (deletion, cell growth assay) PMID:19264558
- gcn5: gcn5delta (deletion, cell growth assay) PMID:19264558; gcn5delta (deletion, competitive growth assay) PMID:20537132; gcn5delta (deletion, cell growth assay) PMID:23173672; 1 more
- git3: git3delta (deletion, cell growth assay) PMID:19264558; git3delta (deletion, competitive growth assay) PMID:20537132; git3delta (deletion, cell growth assay) PMID:24928510
- git5: git5delta (deletion, cell growth assay) PMID:26791325; git5delta (deletion, cell growth assay) PMID:24928510
- glm2: glm2delta (deletion, cell growth assay) PMID:19264558; glm2delta (deletion, competitive growth assay) PMID:20537132
- gmf1: gmf1delta (deletion, competitive growth assay) PMID:20537132
- gms2 (NST UDP-galactose transporter): gms2delta (deletion, cell growth assay) PMID:19264558
- gpa2: gpa2delta (deletion, cell growth assay) PMID:19264558; gpa2delta (deletion, competitive growth assay) PMID:20537132
- gpi13: gpi13delta (deletion, cell growth assay) PMID:19264558
- gpi17: gpi17delta (deletion, competitive growth assay) PMID:20537132
- grp2: grp2delta (deletion, competitive growth assay) PMID:20537132
- hal4: hal4-1 (amino_acid_mutation, Not assayed or wild type, cell growth assay) PMID:16164595; hal4delta (deletion, cell growth assay) PMID:16164595
- hem13 (coproporphyrinogen III oxidase): hem13-1 (amino_acid_mutation, Overexpression, cell growth assay) PMID:28377506
- hem25: hem25delta (deletion, cell growth assay) PMID:26791325
- hhf1: hhf1-KR (amino_acid_mutation, Not assayed or wild type, cell growth assay) PMID:30992049
- hhf2: hhf2-KR (amino_acid_mutation, Not assayed or wild type, cell growth assay) PMID:30992049; hhf2-K20R (amino_acid_mutation, Not assayed or wild type, cell growth assay) PMID:15550243; hhf2delta (deletion, competitive growth assay) PMID:20537132
- hhf3: hhf3-KR (amino_acid_mutation, Not assayed or wild type, cell growth assay) PMID:30992049
- hhp1: hhp1-K40R (amino_acid_mutation, Not assayed or wild type, cell growth assay) PMID:39387272; hhp1-as (amino_acid_mutation, Not assayed or wild type, cell growth assay) PMID:39387272
- hhp2 (serine/threonine protein kinase (CK1 family) Hhp2): hhp2-as (amino_acid_mutation, Not assayed or wild type, cell growth assay) PMID:39387272
- hif2: hif2delta (deletion, competitive growth assay) PMID:20537132
- hip1: hip1delta (deletion, cell growth assay) PMID:39878217
- hip4: hip4delta (deletion, cell growth assay) PMID:19264558
- hob3: hob3delta (deletion, competitive growth assay) PMID:20537132
- hsk1: hsk1-89 (amino_acid_mutation, Not assayed or wild type, cell growth assay) PMID:21095590; hsk1-89 (amino_acid_mutation, Not assayed or wild type, cell growth assay) PMID:22279046
- hst4: hst4delta (deletion, cell growth assay) PMID:18344406
- htb1 (histone H2B Htb1): htb1-G52D (amino_acid_mutation, Not assayed or wild type, cell growth assay) PMID:40402811; htb1-G52D (amino_acid_mutation, Not assayed or wild type, cell growth assay) PMID:38718864; htb1-G103W (amino_acid_mutation, Not assayed or wild type, cell growth assay) PMID:38718864; 17 more
- hus1: hus1delta (deletion, cell growth assay) PMID:19264558; hus1delta (deletion, competitive growth assay) PMID:20537132
- imp1 (importin alpha family nuclear import signal receptor adaptor Imp1): imp1delta (deletion, cell growth assay) PMID:19264558; imp1delta (deletion, competitive growth assay) PMID:20537132
- irc6 (recombination protein Irc6): irc6delta (deletion, competitive growth assay) PMID:20537132; irc6delta (deletion, cell growth assay) PMID:23173672
- kin1: kin1delta (deletion, cell growth assay) PMID:19264558
- lsd1: lsd1-E918 (partial_amino_acid_deletion, Not assayed or wild type, cell growth assay) PMID:23260662
- lsg1: lsg1delta (deletion, competitive growth assay) PMID:20537132
- lsk1: lsk1delta (deletion, cell growth assay) PMID:19264558
- ltc1: ltc1delta (deletion, cell growth assay) PMID:19264558; ltc1delta (deletion, competitive growth assay) PMID:20537132
- mcl1: mcl1delta (deletion, cell growth assay) PMID:23173672; mcl1delta (deletion, cell growth assay) PMID:26791325
- mcm6: mcm6-S1 (amino_acid_mutation, Not assayed or wild type, cell growth assay) PMID:21971174
- mdb1: mdb1+ (wild_type, Overexpression, cell growth assay) PMID:24806815
- mfc1: mfc1delta (deletion, competitive growth assay) PMID:20537132
- mfm2: mfm2delta (deletion, cell growth assay) PMID:19264558
- mga2: mga2delta (deletion, cell growth assay) PMID:19264558; mga2delta (deletion, competitive growth assay) PMID:20537132; mga2delta (deletion, cell growth assay) PMID:39652606
- mhf1: mhf1delta (deletion, cell growth assay) PMID:26791325; mhf1delta (deletion, cell growth assay) PMID:28977643
- mhf2: mhf2delta (deletion, cell growth assay) PMID:19264558; mhf2delta (deletion, cell growth assay) PMID:26791325
- mkh1: mkh1delta (deletion, cell growth assay) PMID:19264558; mkh1delta (deletion, competitive growth assay) PMID:20537132
- mlo3: mlo3delta (deletion, cell growth assay) PMID:23173672
- mms1: mms1delta (deletion, cell growth assay) PMID:19264558; mms1delta (deletion, competitive growth assay) PMID:20537132; mms1delta (deletion, cell growth assay) PMID:19819763
- mni1: mni1delta (deletion, cell growth assay) PMID:23173672
- mrc1: mrc1delta (deletion, cell growth assay) PMID:19264558; mrc1delta (deletion, competitive growth assay) PMID:20537132; mrc1delta (deletion, competitive growth assay) PMID:30148840; 2 more
- mre11: mre11-D65N (amino_acid_mutation, Not assayed or wild type, cell growth assay) PMID:19150433; mre11delta (deletion, cell growth assay) PMID:19264558; mre11delta (deletion, cell growth assay) PMID:26791325; 10 more
- mrpl20: mrpl20delta (deletion, cell growth assay) PMID:19264558
- mst1: mst1-L344S (amino_acid_mutation, Not assayed or wild type, cell growth assay) PMID:33723569; mst1-L344S (amino_acid_mutation, Not assayed or wild type, cell growth assay) PMID:30992049
- mto1: mto1delta (deletion, cell growth assay) PMID:31483748
- mug110: mug110delta (deletion, competitive growth assay) PMID:20537132
- mug165 (protein mug165): mug165delta (deletion, cell growth assay) PMID:25002536
- mug24: mug24delta (deletion, cell growth assay) PMID:19264558
- mug33: mug33delta (deletion, competitive growth assay) PMID:20537132
- mug70: mug70delta (deletion, competitive growth assay) PMID:20537132
- mug89: mug89delta (deletion, competitive growth assay) PMID:20537132
- mus7: mus7delta (deletion, cell growth assay) PMID:19264558; mus7delta (deletion, competitive growth assay) PMID:20537132; mus7delta (deletion, cell growth assay) PMID:19819763; 1 more
- mus81: mus81-R165A,R168A,K176A,K181A (amino_acid_mutation, Not assayed or wild type, cell growth assay) PMID:23982516; mus81-Y122A,R123A (amino_acid_mutation, Not assayed or wild type, cell growth assay) PMID:23982516; mus81-deltaWH (partial_amino_acid_deletion, Not assayed or wild type, cell growth assay) PMID:23982516; 9 more
- nbs1: nbs1-R27A (amino_acid_mutation, Not assayed or wild type, cell growth assay) PMID:19804755; nbs1-R27A (amino_acid_mutation, Not assayed or wild type, cell growth assay) PMID:19804756; nbs1-delta-FHA (partial_amino_acid_deletion, Knockdown, cell growth assay) PMID:19804755; 12 more
- ngg1: ngg1delta (deletion, cell growth assay) PMID:19264558; ngg1delta (deletion, competitive growth assay) PMID:20537132; ngg1delta (deletion, cell growth assay) PMID:26791325
- npp106: npp106delta (deletion, cell growth assay) PMID:26791325
- nse1: nse1-1 (unknown, Not assayed or wild type, cell growth assay) PMID:25002536
- nse2: nse2-SA (amino_acid_mutation, Not assayed or wild type, cell growth assay) PMID:21444718; nse2-SA (amino_acid_mutation, Not assayed or wild type, cell growth assay) PMID:25002536; nse2-SA (amino_acid_mutation, Not assayed or wild type, cell growth assay) PMID:39786922; 1 more

Phenotype: sensitive to camptothecin
A phenotype observed in the vegetative growth phase of the life cycle in which cells show increased sensitivity to camptothecin. Cells stop growing (and may die) at a concentration of camptothecin that allows wild type cells to grow.
Identifier: FYPO:0000085
Synonyms: hypersensitive to camptothecin; sensitive to camptothecin during vegetative growth; sensitive to CPT
Parent terms: is a sensitive to DNA damaging agents
